Organism: Schizosaccharomyces pombe
Source: PomBase single-locus phenotype annotations

Genes whose perturbation gives this phenotype (1):
- dcr1 (dicer): dcr1delta (deletion, Chromatin immunoprecipitation experiment) PMID:27738016

Phenotype: decreased histone H3-K9 dimethylation at centromere outer repeat during G0
A cellular process phenotype in which the dimethylation of lysine at position 9 of histone H3 occurs to a lower extent than normal in centromere outer repeat regions during G0 phase.
Identifier: FYPO:0007643
Synonyms: decreased histone H3 K9 dimethylation at centromere outer repeat during G0; decreased histone H3-K9 dimethylation at centromere otr during G0; decreased histone H3-K9 dimethylation at centromere outer repeat during cell quiescence; decreased histone H3-K9 dimethylation at centromere outer repeat during quiescence; decreased histone H3K9 dimethylation at centromere outer repeat during G0; decreased histone H3K9me2 dimethylation at centromere outer repeat during G0
Parent terms: is a decreased histone H3-K9 methylation during G0
